Thymic Squamous Cell Carcinoma
Homo sapiens, DisGeNET, all sources

UMLS: C1336082
Class: Neoplastic Process

Score below 0.1, mostly text-mined (9):
EGFR, KIT, CD5, EZH2, LY75, NTRK1, RET, CD274, LY75-CD302
